# adenohypophysis

Organism: Homo sapiens
Source: TISSUES (Jensen lab), knowledge channel; confidence from 1 to 5
Aspect: BrendaTissueOBO

The anterior glandular lobe of the pituitary gland.

Genes annotated directly (2):
- POU1F1 (POU class 1 homeobox 1): confidence 4, UniProtKB-RC
- RPL19 (ribosomal protein L19): confidence 4, UniProtKB-RC

Identifier: BTO:0000040
Parent terms: part of anterior lobe
